Organism: Drosophila melanogaster
Source: FlyEnrichr library GO Biological Process GeneRIF Predicted zscore
Set type: genes predicted for the term from their co-expression with genes already linked to it

Genes (76):
Toll-7, zip, kug, ogre, emc, jing, hbs, ed, drl, Traf4, robo1, mth, Tollo, Nrx-IV, brk, Ada2a, Inx2, esn, nkd, 18w, zfh2, ci, bowl, dally, ft,
pod1, fj, Cirl, Gli, uif, N, hh, alpha-Spec, Dg, sano, Sema2b, Dark, grn, fra, mew, gbb, stan, AGO1, fz2, EcR, noc, unc-5, Src42A, ec, sd,
wnd, mle, rst, Psi, tkv, en, Ser, Cip4, kuz, mthl5, trn, Inx3, Fas3, shg, Nrg, TBPH, Wnt5, PlexB, wg, robo2, ptc, Hem, sinu, rols, tara,
pk

Set: Roundabout signaling pathway (GO:0035385)
